# positive regulation of CD4-positive, CD25-positive, alpha-beta regulatory T cell differentiation

Organism: Homo sapiens
Source: Gene Ontology annotations
Aspect: biological process
Evidence codes: IDA direct assay; IEA electronic annotation; TAS traceable author statement

Any process that activates or increases the frequency, rate or extent of differentiation of CD4-positive, CD25-positive, alpha-beta regulatory T cells.

Genes annotated directly (4):
- FOXP3 (forkhead box P3): involved in, TAS PMID:18368049
- HLA-DRA (major histocompatibility complex, class II, DR alpha): involved in, IDA PMID:28467828
- HLA-DRB1 (major histocompatibility complex, class II, DR beta 1): involved in, IDA PMID:28467828
- KLHL25 (kelch like family member 25): involved in, IDA PMID:34491895; IEA

Identifier: GO:0032831
Synonyms: positive regulation of CD4-positive, CD25-positive, alpha-beta regulatory T lymphocyte differentiation; positive regulation of CD4-positive, CD25-positive, alpha-beta regulatory T-cell differentiation; positive regulation of CD4-positive, CD25-positive, alpha-beta regulatory T-lymphocyte differentiation; up regulation of CD4-positive, CD25-positive, alpha-beta regulatory T cell differentiation; up-regulation of CD4-positive, CD25-positive, alpha-beta regulatory T cell differentiation; upregulation of CD4-positive, CD25-positive, alpha-beta regulatory T cell differentiation
Parent terms: is a regulation of CD4-positive, CD25-positive, alpha-beta regulatory T cell differentiation; is a positive regulation of CD4-positive, alpha-beta T cell differentiation; is a positive regulation of regulatory T cell differentiation
Regulates: positively regulates CD4-positive, CD25-positive, alpha-beta regulatory T cell differentiation
